# dorsal oblique extraocular muscle

Organism: Danio rerio
Source: Alliance of Genome Resources curated wild-type expression
Aspect: zebrafish anatomy

Extraocular muscle innervated by the trochlear nerve.  The dorsal rectus and dorsal oblique muscles have overlapping insertions at the scleral-corneal junction on the dorsal side of the adult eye, though they have distinct insertion sites in 5dpf fish.   The dorsal oblique originates separately from the rectus muscles. The unsegmented paraxial head mesoderm contributes to the dorsal oblique muscles.   All the oblique extraocular muscles originate together from the anterior ethmoid plate.

Genes expressed here (8):
- met (MET proto-oncogene, receptor tyrosine kinase): (Hatching:Long-pec, RNA in situ) PMID:17007832; (Pharyngula:High-pec, RNA in situ) PMID:17007832; 1 more
- myf5 (myogenic factor 5): (Pharyngula:Prim-15, RNA in situ) PMID:19409884; (Pharyngula:Prim-15, RNA in situ) PMID:17007832; 6 more
- myhz2 (myosin, heavy polypeptide 2, fast muscle specific): (Larval:Day 4, RNA in situ) PMID:23165295
- myod1 (myogenic differentiation 1): (Hatching:Long-pec, RNA in situ) PMID:19409884; (Hatching:Long-pec, RNA in situ) PMID:23144999
- myog (myogenin): (Hatching:Long-pec, RNA in situ) PMID:21288905; (Hatching:Long-pec, RNA in situ) PMID:19409884
- six1b (SIX homeobox 1b): (Larval:Protruding-mouth, RNA in situ) PMID:19409884
- smyd1b (SET and MYND domain containing 1b): (Larval:Day 5, RNA in situ) PMID:17048253
- tnni1b (troponin I type 1b (skeletal, slow)): (Larval:Protruding-mouth, RNA in situ) PMID:19602390; (Larval:Day 4, RNA in situ) PMID:19602390

Identifier: ZFA:0000738
Synonyms: dorsal oblique extraocular muscles; superior oblique muscle
Parent terms: is a muscle; part of extraocular musculature
